# nonribosomal peptide biosynthetic process

Organism: Homo sapiens
Source: Gene Ontology annotations
Aspect: biological process
Evidence codes: IEA electronic annotation

The biosynthetic process in which peptide bond formation occurs in the absence of the translational machinery. Examples include the synthesis of antibiotic peptides, and glutathione.

Genes annotated directly (1):
- CNDP2 (carnosine dipeptidase 2): involved in, IEA

Further genes annotated to more specific terms (9):
BDH2, GCLC, GCLM, GGT1, GSS, HAGH, MGST2, SLC1A1, SLC1A2

Identifier: GO:0019184
Synonyms: non-ribosomal peptide biosynthesis; non-ribosomal peptide biosynthetic process; non-ribosomal peptide formation; non-ribosomal peptide synthesis; nonribosomal peptide anabolism; nonribosomal peptide biosynthesis
Parent terms: is a peptide biosynthetic process
Child terms with annotated genes: glutathione biosynthetic process (8); siderophore biosynthetic process (1)
